N6-methyladenosine-containing RNA reader activity
Sus scrofa, Gene Ontology annotations

A protein adaptor that recognizes and binds an RNA molecule modified by N6-methyladenosine (m6A), a modification present at internal sites of mRNAs and some non-coding RNAs.

Identifier: GO:1990247
Parent terms: is a protein-RNA adaptor activity
Aspect: molecular function
Evidence codes: IBA biological aspect of ancestor; IEA electronic annotation

Genes annotated directly (2):
- YTHDF1 (YTH N6-methyladenosine RNA binding protein F1): enables, IBA; IEA
- YTHDC1 (YTH N6-methyladenosine RNA binding protein C1): enables, IBA; IEA

Genes annotated directly: enables, IEA (8):
- FMR1 (Fragile X messenger ribonucleoprotein 1)
- IGF2BP1 (insulin like growth factor 2 mRNA binding protein 1)
- IGF2BP2 (insulin like growth factor 2 mRNA binding protein 2)
- IGF2BP3 (insulin like growth factor 2 mRNA binding protein 3)
- PRRC2A (proline rich coiled-coil 2A)
- YTHDC2 (YTH N6-methyladenosine RNA binding protein C2)
- YTHDF2 (YTH N6-methyladenosine RNA binding protein F2)
- YTHDF3 (YTH N6-methyladenosine RNA binding protein F3)
